Organism: Homo sapiens
Source: Enrichr library Rare Diseases GeneRIF Gene Lists
Set type: genes associated with a disease
Resource: https://www.ncbi.nlm.nih.gov/gene/about-generif

Genes (20):
- ACE (angiotensin I converting enzyme)
- ACVRL1 (activin A receptor like type 1)
- ACYP2 (acylphosphatase 2)
- AGT (angiotensinogen)
- BMP2 (bone morphogenetic protein 2)
- BMPR2 (bone morphogenetic protein receptor type 2)
- CYBA (cytochrome b-245 alpha chain)
- CYP11B2 (cytochrome P450 family 11 subfamily B member 2)
- EGLN1 (egl-9 family hypoxia inducible factor 1)
- GSTP1 (glutathione S-transferase pi 1)
- GUCY1A1 (guanylate cyclase 1 soluble subunit alpha 1)
- HIF1A (hypoxia inducible factor 1 subunit alpha)
- HMOX1 (heme oxygenase 1)
- NOS3 (nitric oxide synthase 3)
- NPPB (natriuretic peptide B)
- NR3C1 (nuclear receptor subfamily 3 group C member 1)
- RTEL1 (regulator of telomere elongation helicase 1)
- SLC6A4 (solute carrier family 6 member 4)
- SULT1A1 (sulfotransferase family 1A member 1)
- TIMP3 (TIMP metallopeptidase inhibitor 3)

Set: Pulmonary edema of mountaineers
